GO term: DNA-dependent protein kinase activity
Species: Macaca mulatta
Database: Gene Ontology annotations
Description: DNA dependent catalysis of the reaction: ATP + a protein = ADP + a phosphoprotein.
Identifier: GO:0004677
Parent terms: is a protein serine/threonine kinase activity
Aspect: molecular function
Evidence codes: IEA electronic annotation

Genes annotated directly (2):
- ATM (ATM serine/threonine kinase): enables, IEA
- PRKDC (protein kinase, DNA-activated, catalytic subunit): enables, IEA
